CATARACTS, SPASTIC PARAPARESIS, AND SPEECH DELAY
Homo sapiens, Rat Genome Database disease ontology annotations

This disease is an autosomal dominant disorder characterized by spastic paraparesis and bilateral congenital/juvenile cataracts.

Identifier: DOID:9006244
Synonyms: CSPSD; SPASTIC PARAPARESIS-CATARACTS-SPEECH DELAY SYNDROME
Parent terms: is a cataract; is a Spastic Paraparesis; is a Language Development Disorders
Evidence codes: IAGP association of genotype and phenotype

Genes annotated directly (1):
- FAR1 (fatty acyl-CoA reductase 1): IAGP from OMIM; IAGP from ClinVar PMID:25741868; IAGP from ClinVar PMID:28492532
